Organism: Homo sapiens
Source: Enrichr library ARCHS4 TFs Coexp
Set type: genes whose expression correlates most with the named gene across public RNA-seq samples
Resource: http://amp.pharm.mssm.edu/archs4

Genes (299):
RP11-848G14.5, TSKS, GOLGA8K, HSFY2, TBC1D3, RP11-249L12.1, SMKR1, SPEM1, GARIN4, AGAP13P, CSPG4P13, TRMT5, SPATA31C1, LRRC37A6P, GOLGA8G, FAM90A1, OR11K1P, C3orf22, CABYR, SPATA31C2, CALR3, CST13P, RNF133, EIF4BP8, NPIPB6,
GOLGA6A, HOMER2P2, PRR30, LRRC37A4P, TEX55, MROH7, MROH5, H1-7, OXCT2, PRM2, PRSS37, CYP11B1, TNP2, OR2H1, ODF1, AXDND1, CD1B, SPATA31A6, TSSK1B, ALMS1, RP11-1379J22.7, TBC1D3F, TBC1D3B, TPD52L3, TTLL8,
SPZ1, SMCP, HMGB4, NSUN4, RP13-254B10.1, RP11-100G15.12, GOLGA6L22, TMCO2, OR7E156P, SSUH2, SPEM2, SPATA31A3, CLK2P1, C2orf78, CRISP2, CCDC54, CCDC196, CTB-134H23.2, SPPL2C, RAD21L1, OR11H7, SPATA31A1, ISG20L2, AKAP3, SPATA31D3,
CTA-246H3.8, TMEM31, TBC1D3P2, ZNF513, GTSF1L, SPATA32, GOLGA6L2, GARIN6, LRRC37A9P, BPIFA3, AKAP1, SPDYE10, RP11-726G1.1, AL121578.7, U51561.1, RP11-486O13.5, GOLGA6L3P, ACKR5, CCDC63, FAM153A, RP11-798K23.3, CIMAP1D, TBC1D26, SPACA4, TEX38,
RTP5, VN1R32P, GOLGA6L10, TMEM191C, GOLGA6L17P, ANKRD53, RGS22, FSCB, CCDC188, RP11-1023L17.2, TBATA, NEFHP1, FAM153B, CBY2, CAPZA3, NPIPB4, RP5-860F19.8, PRM3, SPATA12, SAXO1, AC005077.14, ZMYND15, CTD-2008P7.6, HSFY1, RP11-727F15.14,
ELOA2, AC130709.1, RP11-124L9.2, GOLGA6L6, C10orf62, NPIPB7, RP11-483E23.2, CABS1, TMEM191A, TXNDC2, TMCO5A, TSSK2, H1-9P, TRIM42, SPATA31F2P, OR7E101P, C10orf120, RP11-114H24.2, LRRC37A11P, ACSBG2, RP11-160C18.2, GIGYF2, KIF2B, PGK2, UBE2U,
RP11-24M17.5, C16orf82, FAM187B, RP11-566K19.5, GTF2IP13, RP11-613H2.1, GTF2IP20, TEX56P, PPP1R2C, RPS6P21, UBL4B, C16orf78, RP11-404K5.2, USP6, RP11-527L4.9, TNP1, DRICH1, GARIN5B, CD1E, PCSK4, HSPA1L, ACTL7A, TBC1D3P5, LRTM3, RP4-816N1.8,
C21orf140, PRM1, RNASE11, ACTRT2, DNAJB8, RP11-274B21.2, RNF148, CH507-42P11.2, ADAM6, CPAP, GOLGA8T, TRBV6-6, RP11-91K8.4, RNF151, RP11-402G3.5, RP11-403F21.4, RP11-104H15.12, UBQLNL, HLA-F, ZSWIM9, EVX2, AC004987.9, C20orf173, TMCO5B, RP11-244K5.6,
LELP1, RP11-578F21.4, POLR1HASP, OTOG, SOX30, HOMER2P1, GOLGA8O, ZDHHC19, MARCHF10, FBXO24, LRRC37A3, RP11-294C11.11, DUSP21, MROH2B, SRRM5, TBC1D29P, C20orf141, GARIN1B, SPATA31D1, AKNAD1, SPATA31F1, GARIN2, AKAP4, RNASEH1P2, ACTL7B,
TBC1D28, RP11-266L9.3, DCDC2C, STPG3, SPATA31D4, LOXHD1, ANKRD30BP3, SEPTIN4, RP11-974F13.5, RP11-632K20.6, CCDC116, MYH7B, UBQLN3, SLFNL1, CFAP144P1, SLC6A10P, TEKT5, LMNTD2, PRSS58, SPATA31D5P, DNAJC4, FUNDC2P2, RP11-384K6.6, FNDC8, RP11-1109M24.13,
GOLGA6L5P, RP11-823P9.3, FAAP20, SPATA3, GOLGA2P6, TSPAN16, RP11-12A20.6, RGPD3, FAM209A, TEX44, SLC35G6, C11orf42, RP11-526D8.7, GARIN3, GOLGA8F, CCDC187, ANTXRL, EVX1, TSSK6, MS4A14, HSFY1P1, GTF2IP12, CCDC185, GOLGA6L7, RP11-457D20.2,
SPATA31E1, TBC1D3P1, RP11-360D2.1, TPPP2, SUMO1P1, TRIM17, HCN4, FAM186A, TMEM191B, SPATA31A5, SPANXN2, GOLGA6C, LRRC37A17P, SPATC1, GOLGA6D, GOLGA6B, ETNK2, FBXO39, IQCF4P, LRRC74A, CTAGE1, COX8C, FAM238B, TBC1D3G

Gene list: ADAMTS17 human tf ARCHS4 coexpression
